Interleukin-7 (IL7)
Therapeutic Target Database, clinical trial target

Gene: IL7
Synonyms: Interleukin7; IL-7
Class: Cytokine: interleukin
Function: It is important for proliferation during certain stages of B-cell maturation. Hematopoietic growth factor capable of stimulating the proliferation of lymphoid progenitors.

Drugs by highest clinical status
Phase 1: GSK2618960 (modulator); GSK3888130?; ASP9801
